# spliceosome conformational change to release U4 (or U4atac) and U1 (or U11)

Organism: Candida albicans SC5314
Source: Gene Ontology annotations
Aspect: biological process
Evidence codes: IBA biological aspect of ancestor; ISO sequence orthology

Rearrangement of the pre-catalytic spliceosome containing U4 (or U4atac) and U1 (or U11) snRNPs to unpair U4 (or U4atac) from U6 (or U6atac) and release it from the spliceosomal complex along with U1 (or U11).

Genes annotated directly (2):
- SNR6 (ncRNA): acts upstream of or within, ISO PMID:17956975
- BRR2: involved in, IBA

Identifier: GO:0000388
Parent terms: is a protein-RNA complex assembly; part of spliceosomal conformational changes to generate catalytic conformation
